Organism: Canis lupus familiaris
Source: Gene Ontology annotations
Aspect: biological process
Evidence codes: IEA electronic annotation

Genes annotated directly (1):
- DUT (deoxyuridine triphosphatase): involved in, IEA

Further genes annotated to more specific terms (4):
- RRM1 (ribonucleotide reductase catalytic subunit M1)
- TK1 (thymidine kinase 1)
- TYMS (thymidylate synthetase)
- SHMT1 (serine hydroxymethyltransferase 1)

GO term: pyrimidine deoxyribonucleoside monophosphate biosynthetic process
The chemical reactions and pathways resulting in the formation of pyrimidine deoxynucleoside monophosphate, a compound consisting of a pyrimidine base linked to a deoxyribose sugar esterified with phosphate on the sugar.
Identifier: GO:0009177
Synonyms: pyrimidine deoxyribonucleoside monophosphate anabolism; pyrimidine deoxyribonucleoside monophosphate biosynthesis; pyrimidine deoxyribonucleoside monophosphate formation; pyrimidine deoxyribonucleoside monophosphate synthesis
Parent terms: is a pyrimidine nucleoside monophosphate biosynthetic process; is a deoxyribonucleoside monophosphate biosynthetic process; is a pyrimidine deoxyribonucleoside monophosphate metabolic process
Child terms with annotated genes: dUMP biosynthetic process (1); dTMP biosynthetic process (4)
